Organism: Mus musculus
Source: Alliance of Genome Resources disease annotations
Evidence codes: IEA electronic annotation

Associated genes (2):
- Degs1 (delta 4-desaturase, sphingolipid 1): implicated via orthology, IEA based on DEGS1 (Hsa)
- Degs1l (delta 4-desaturase, sphingolipid 1 like): implicated via orthology, IEA based on DEGS1 (Hsa)

Disease: hypomyelinating leukodystrophy 18
A hypomyelinating leukodystrophy characterized by onset of global developmental delay in infancy or early childhood that has material basis in homozygous or compound heterozygous mutation in the DEGS1 gene on chromosome 1q42.
Identifier: DOID:0070399
Synonyms: DEGS1-RELATED CONDITION; HLD18
Parent terms: is a autosomal recessive disease; is a hypomyelinating leukodystrophy
